GO term: pyrimidine deoxyribonucleotide catabolic process
Species: Gallus gallus
Database: Gene Ontology annotations
Description: The chemical reactions and pathways resulting in the breakdown of a pyrimidine deoxyribonucleotide, a compound consisting of nucleoside (a pyrimidine base linked to a deoxyribose sugar) esterified with a phosphate group at either the 3' or 5'-hydroxyl group of the sugar.
Identifier: GO:0009223
Synonyms: pyrimidine deoxyribonucleotide breakdown; pyrimidine deoxyribonucleotide catabolism; pyrimidine deoxyribonucleotide degradation
Parent terms: is a pyrimidine nucleotide catabolic process; is a pyrimidine deoxyribonucleotide metabolic process; is a deoxyribose phosphate catabolic process
Child terms with annotated genes: dCMP catabolic process (5); dTMP catabolic process (3); dUMP catabolic process (5); dUTP catabolic process (1)
Aspect: biological process
Evidence codes: IBA biological aspect of ancestor; IEA electronic annotation

Genes annotated directly (1):
- NT5M (5',3'-nucleotidase, mitochondrial): involved in, IBA; IEA

Further genes annotated to more specific terms (6):
- CDA (cytidine deaminase)
- DPYD (dihydropyrimidine dehydrogenase)
- DUT (deoxyuridine triphosphatase)
- UPB1 (beta-ureidopropionase 1)
- UPP1 (uridine phosphorylase 1)
- UPP2 (uridine phosphorylase 2)
